# Spastic

Organism: Homo sapiens
Source: Enrichr library DisGeNET
Set type: genes associated with a disease
Resource: https://www.disgenet.org

Genes (32):
- ATL1 (atlastin GTPase 1)
- GRIA1 (glutamate ionotropic receptor AMPA type subunit 1)
- SGCD (sarcoglycan delta)
- IL18 (interleukin 18)
- LTA (lymphotoxin alpha)
- PLCD1 (phospholipase C delta 1)
- GRIK3 (glutamate ionotropic receptor kainate type subunit 3)
- SOD1 (superoxide dismutase 1)
- STUB1 (STIP1 homology and U-box containing protein 1)
- CNR1 (cannabinoid receptor 1)
- HSP90B2P (heat shock protein 90 beta family member 2, pseudogene)
- GRIA2 (glutamate ionotropic receptor AMPA type subunit 2)
- GLRB (glycine receptor beta)
- GRIK2 (glutamate ionotropic receptor kainate type subunit 2)
- ALS2 (alsin Rho guanine nucleotide exchange factor ALS2)
- CYP7B1 (cytochrome P450 family 7 subfamily B member 1)
- PAX5 (paired box 5)
- HTR2A (5-hydroxytryptamine receptor 2A)
- SPG11 (SPG11 vesicle trafficking associated, spatacsin)
- GRM2 (glutamate metabotropic receptor 2)
- GRM7 (glutamate metabotropic receptor 7)
- BSCL2 (BSCL2 lipid droplet biogenesis associated, seipin)
- IL6 (interleukin 6)
- SPAST (spastin)
- NOS3 (nitric oxide synthase 3)
- PNPLA6 (patatin like domain 6, lysophospholipase)
- SPG7 (SPG7 matrix AAA peptidase subunit, paraplegin)
- FXN (frataxin)
- RPA1 (replication protein A1)
- AFG3L2 (AFG3 like matrix AAA peptidase subunit 2)
- APOE (apolipoprotein E)
- NT5E (5'-nucleotidase ecto)
